Organism: Xenopus tropicalis
Source: Alliance of Genome Resources disease annotations
Evidence codes: IEA electronic annotation

Associated genes (18):
- cd40 (CD40 molecule, TNF receptor superfamily member 5): marker via orthology, IEA based on CD40 (Hsa)
- LOC108647333 (mucin-2-like): marker via orthology, IEA based on MUC5AC (Hsa)
- crp.2 (C-reactive protein, pentraxin-related, gene 2): marker via orthology, IEA based on CRP (Hsa)
- crp.1 (C-reactive protein, pentraxin-related, gene 1): marker via orthology, IEA based on CRP (Hsa)
- LOC116406716 (transporter 2, ATP binding cassette subfamily B member): implicated via orthology, IEA based on TAP2 (Hsa)
- cdhr3 (cadherin related family member 3): implicated via orthology, IEA based on CDHR3 (Hsa)
- muc5ac (mucin 5AC, oligomeric mucus/gel-forming): marker via orthology, IEA based on MUC5AC (Hsa)
- LOC105946938 (interleukin-1 beta-like): marker via orthology, IEA based on IL1B (Hsa)
- LOC100495470 (mucin-5AC): implicated via orthology, IEA based on MUC5B (Hsa)
- il1b (interleukin 1 beta): marker via orthology, IEA based on IL1B (Hsa)
- tap2 (transporter 2, ATP-binding cassette, sub-family B (MDR/TAP)): implicated via orthology, IEA based on TAP2 (Hsa)
- gc (group-specific component (vitamin D binding protein)): implicated via orthology, IEA based on GC (Hsa)
- adrb2 (adrenoceptor beta 2): implicated via orthology, IEA based on ADRB2 (Hsa)
- apcs.3 (amyloid P component, serum gene 1): marker via orthology, IEA based on CRP (Hsa)
- apcs.2 (amyloid P component, serum, gene 2): marker via orthology, IEA based on CRP (Hsa)
- mhc1-uaa (major histocompatibility complex, class I, UA alpha chain): implicated via orthology, IEA based on HLA-B (Hsa)
- mbl2 (mannose binding lectin 2): implicated via orthology, IEA based on MBL2 (Hsa)
- mhc1-uca (major histocompatibility complex, class 1, UC alpha chain): implicated via orthology, IEA based on HLA-B (Hsa)

Further genes annotated to more specific terms (16):
ace, tnfrsf1a, cd86, tlr9, cxcl10, cxcl9, ctsg, mmp9.2, foxp3, XB5952892, muc1, LOC100496055, edn1, nos2, nos3, ccl5

Disease: bronchiolitis
A lung disease that is an inflammation of the bronchioles, the smallest air passages of the lungs. It is caused by viruses and bacteria. The disease has symptom cough, has symptom wheezing, has symptom shortness of breath, has symptom fever, has symptom nasal flaring in infants and has symptom bluish skin due to lack of oxygen.
Identifier: DOID:2942
Synonyms: bronchiolitides
Parent terms: is a bronchitis; is a lung disease
Child terms with annotated genes: bronchiolitis obliterans (17)
